Organism: Homo sapiens
Source: Gene Ontology annotations
Aspect: biological process
Evidence codes: IBA biological aspect of ancestor; IDA direct assay; IMP mutant phenotype

Genes annotated directly (1):
- SORD (sorbitol dehydrogenase): involved in, IDA PMID:12962626; IMP PMID:32367058; IDA PMID:3365415; IDA PMID:6870831; 2 more

GO term: D-sorbitol catabolic process
The chemical reactions and pathways resulting in the breakdown of sorbitol (D-glucitol), one of the ten stereoisomeric hexitols. It can be derived from glucose by reduction of the aldehyde group.
Identifier: GO:0006062
Synonyms: sorbitol breakdown; sorbitol catabolism; sorbitol degradation
Parent terms: is a D-sorbitol metabolic process; is a hexitol catabolic process
